# Carney complex

Organism: Homo sapiens
Source: Enrichr library Rare Diseases AutoRIF Gene Lists
Set type: genes associated with a disease
Resource: https://amp.pharm.mssm.edu/geneshot/

Genes (292):
ACBD3, ACCS, ADA, ADO, AFP, AIP, AIRE, AKT1, AKT2, ALDH3A1, ALDH3A2, ANO1, APC, APCS, APOE, APP, ARID1A, ARID5B, ARMC5, ASMTL, ATM, ATP2B4, BAP1, BAX, BCL2,
BCL2L11, BCR, BIRC5, BPTF, BRAF, BRCA1, BRCA2, BUB1, C2, C3, C5, C6, C9, CA1, CA2, CA7, CAD, CALB2, CALR, CASP3, CASTOR3P, CCL4, CCL5, CCN5, CCR3,
CCR5, CD200, CD34, CD4, CD40, CD6, CD68, CD99, CDK1, CDK2, CDK2AP2, CDK4, CDKN1B, CDKN2A, CDKN2C, CDR2, CEACAM5, CELF1, CFTR, CLDN17, CLDN2, CLPP, COIL, CREB1, CRH,
CTNNB1, CXCR4, CYP11B1, CYP11B2, CYP17A1, CYP19A1, DAO, DDT, DICER1, DNAJB1, DNM1L, DST, E2F1, EBP, EGFR, EPO, ERG, EXO1, F2, FAP, FAS, FAU, FGF21, FH, FOS,
FOXD3, FOXE1, FOXP2, FRAS1, FREM1, FREM2, FSHR, FURIN, GAB2, GALE, GAPDH, GATA4, GDA, GFAP, GHRH, GIP, GLI1, GLI3, GNA11, GNAI2, GNAQ, GNAS, GPR101, GRB2, GRP,
H2AX, HABP2, HAVCR2, HDAC1, HMCN1, HOXB13, HP, ICAM1, IDH1, IGF1, IGF1R, IGF2, IL10, IL17RB, IL2, IL6, ING2, IRF9, ITCH, JAK1, JAK2, KCNJ2, KCNJ5, KEAP1, KIT,
KRAS, KY, LIG4, LOX, LPA, MAF, MALL, MAP2K1, MARCO, MBP, MC2R, MED12, MEN1, MIB1, MIP, MITF, MKI67, MLANA, MMUT, MPG, MPL, MRE11, MSC, MSH2, MT4,
MTCH2, MTOR, MYC, MYH8, NBN, NEK2, NF1, NF2, NFIL3, NKX2-1, NKX2-5, NMB, NODAL, NR4A2, NSF, OCM, PAH, PAPPA, PARP1, PAX2, PAX6, PCNA, PDCD1, PDE11A, PDE8B,
PDGFRA, PDGFRB, PDPN, PDX1, PGLS, PI3, PIK3CA, PILRB, PKD1, PKD2, PNPT1, POLE, POLK, POMC, POR, PPP2R1A, PRKACA, PRKACB, PRKAR1A, PRKAR1B, PRKAR2A, PRKAR2B, PRKCA, PRKRA, PRL,
PRSS1, PRSS2, PTEN, PTGS2, PYGM, RAC1, RAD50, RAN, RB1, REN, RET, RHOA, RPE, RUNX1, RUNX2, SCT, SDHA, SDHAF2, SDHB, SDHC, SDHD, SEC23B, SF3B1, SHH, SIRT1,
SMAD2, SMAD3, SMARCB1, SMC3, SMS, SNAI1, SOX10, SOX9, SPINK1, SPTBN1, SRC, SRGAP1, SRM, STAR, STAT1, STAT3, STK11, STS, TADA1, TERT, TG, TGFB1, THOC5, TIGIT, TMEM127,
TNF, TP53, TPO, TREM2, TTC3, TTPA, U2AF1, UBC, UNC5C, USP8, VHL, WNT1, WRN, XPA, XRCC4, ZCWPW1, ZNRF3
